# Hereditary hemolytic anemia

Organism: Homo sapiens
Source: Human Protein Atlas

Genes (42):
ACSL4, ADA, AK1, ALDOA, AMMECR1, ANK1, ATP11C, BPGM, CD59, CDAN1, CDIN1, CPOX, EPB41, EPB42, G6PD, GATA1, GCLC, GPI, GSR, GSS, HBA1, HBA2, HBB, HK1, KCNE5,
KCNN4, KIF23, KLF1, LPIN2, PGK1, PIEZO1, PKLR, RACGAP1, RHAG, SEC23B, SLC19A1, SLC2A1, SLC4A1, SPTA1, SPTB, TPI1, VPS4A
